# Yaba-like disease virus 55R protein (gene: 55R)

Organism: Homo sapiens
Source: Enrichr library Virus-Host PPI P-HIPSTer 2020
Set type: human proteins that interact, or are predicted to interact, with a virus or viral protein
Resource: http://phipster.org/

Genes (38):
CSNK2A1 ESR1 GRB2 YWHAB APP SFN HDAC1 CTNNB1 YWHAH YWHAE VARS1 CDK2 POLR1C UBC THRA UBD YWHAQ BAG3 YWHAG POLR2J2 POLR2C POLR2J ATM POLR3B HSPA4
POLR2B NPM1 PPARG YWHAZ EP300 SRC DAXX STAT1 MSN RXRA PSMD1 FN1 STAT3
